Prevention Of Phagosomal-Lysosomal Fusion
Homo sapiens, Enrichr library Reactome Pathways 2024

Set type: genes taking part in a curated pathway
Resource: https://reactome.org/download-data

Genes (18):
- RAB7A (RAB7A, member RAS oncogene family)
- SAPM
- UBB (ubiquitin B)
- NME1 (NME/NM23 nucleoside diphosphate kinase 1)
- LPRG
- VPS33B (VPS33B late endosome and lysosome associated)
- RV1410C
- PTPA (protein phosphatase 2 phosphatase activator)
- UBA52 (ubiquitin A-52 residue ribosomal protein fusion product 1)
- LPDC
- HGS (hepatocyte growth factor-regulated tyrosine kinase substrate)
- ESXH
- SECA2
- CORO1A (coronin 1A)
- ESXG
- RAB5A (RAB5A, member RAS oncogene family)
- RPS27A (ribosomal protein S27a)
- UBC (ubiquitin C)
